Set: Fluid intelligence score 20016 raw
Species: Homo sapiens
Database: Enrichr library UK Biobank GWAS v1
Set type: genes mapped to variants associated with a trait
Resource: https://www.ukbiobank.ac.uk/tag/gwas/

Genes (69):
AFF3 AKAP6 AMIGO1 ANAPC4 ARHGAP15 AUTS2 BANK1 BTG3 BTN2A1 C4orf33 CALN1 CCDC85A CLNK DCC DDN DPYD EXOC4 FOXO3 FOXO6 FOXP1 GABBR1 GBF1 GPD2 H2BC11 H2BC13
HLA-G KMT2D LCORL MACIR MMS22L MYO1G NEGR1 NR1D2 NR2F1 NR4A2 OGA OLFM4 OR2J2 PCGF3 PDE4D PEF1 POU3F2 PPM1E RAI1 RAPSN RBL2 SBK1 SFMBT1 SGCZ SH2B1
SLC39A8 SPMIP2 ST3GAL3 STAG1 SYT1 TANC2 TANK TENM2 TET2 TRAIP TRIM39 USP4 VPS41 VRK2 ZBTB14 ZFYVE1 ZNF311 ZNF638 ZSCAN9
